ureteric bud invasion
Macaca mulatta, Gene Ontology annotations

The process in which the ureteric bud grows along its axis and contributes to the formation of the metanephros.

Identifier: GO:0072092
Parent terms: is a developmental growth involved in morphogenesis; part of ureteric bud elongation; part of metanephric renal vesicle formation
Aspect: biological process
Evidence codes: IBA biological aspect of ancestor

Genes annotated directly (1):
- KIF26B (kinesin family member 26B): involved in, IBA
